Organism: Gallus gallus
Source: Gene Ontology annotations
Aspect: molecular function
Evidence codes: IEA electronic annotation

Genes annotated directly (2):
- A0A8V0Y8Z7: enables, IEA
- IP6K2 (inositol hexakisphosphate kinase 2): enables, IEA

GO term: flavonoid binding
Binding to a flavonoid, a compound containing two or more aromatic rings, each bearing at least one aromatic hydroxyl and connected with a carbon bridge.
Identifier: GO:0097243
Parent terms: is a binding
